Organism: Homo sapiens
Source: DisGeNET, all sources
Class: Disease or Syndrome

Score 0.3 or more (13):
- COL4A1 (collagen type IV alpha 1 chain)
- EPO (erythropoietin)
- G6PD (glucose-6-phosphate dehydrogenase)
- GCLC (glutamate-cysteine ligase catalytic subunit)
- GPI (glucose-6-phosphate isomerase)
- GSR (glutathione-disulfide reductase)
- HMOX1 (heme oxygenase 1)
- IFNA2 (interferon alpha 2)
- ITPA (inosine triphosphatase)
- SLC4A1 (solute carrier family 4 member 1 (Diego blood group))
- SPTB (spectrin beta, erythrocytic)
- TPI1 (triosephosphate isomerase 1)
- EIF2AK1 (eukaryotic translation initiation factor 2 alpha kinase 1)

Score 0.1 to 0.3 (2):
TRIM25, DGKE

Score below 0.1, mostly text-mined (1):
PIGA

Disease: Anemia, Hemolytic, Acquired
UMLS: C0002879
